jun-1 (BZIP domain-containing protein;Transcription factor jun-1)
Caenorhabditis elegans, GTRD 18.06

Method: at least one ChIP-seq meta-cluster of the factor in the promoter, -1000 to +100 bp from the transcription start site

Bound genes (2910):
21ur-10079, 21ur-10121, 21ur-10147, 21ur-10270, 21ur-10291, 21ur-10411, 21ur-10433, 21ur-10510, 21ur-10524, 21ur-10547, 21ur-10581, 21ur-10615, 21ur-10648, 21ur-10649, 21ur-10811, 21ur-10851, 21ur-10890, 21ur-10927, 21ur-11069, 21ur-11083, 21ur-11090, 21ur-11152, 21ur-11274, 21ur-11359, 21ur-11384,
21ur-11392, 21ur-11395, 21ur-11431, 21ur-11529, 21ur-11557, 21ur-11559, 21ur-11585, 21ur-11604, 21ur-11631, 21ur-11705, 21ur-11799, 21ur-11992, 21ur-12080, 21ur-12119, 21ur-12120, 21ur-12205, 21ur-12279, 21ur-12308, 21ur-12360, 21ur-12386, 21ur-12400, 21ur-1241, 21ur-12422, 21ur-12468, 21ur-12485,
21ur-12496, 21ur-12499, 21ur-1261, 21ur-12668, 21ur-12719, 21ur-12748, 21ur-12798, 21ur-12807, 21ur-12852, 21ur-12859, 21ur-12881, 21ur-12911, 21ur-12994, 21ur-12998, 21ur-13, 21ur-13033, 21ur-13200, 21ur-13201, 21ur-13241, 21ur-13256, 21ur-13331, 21ur-13371, 21ur-13379, 21ur-13444, 21ur-13467,
21ur-13468, 21ur-13550, 21ur-1357, 21ur-1359, 21ur-13616, 21ur-13651, 21ur-13723, 21ur-13751, 21ur-13755, 21ur-138, 21ur-13946, 21ur-13979, 21ur-14023, 21ur-14027, 21ur-14129, 21ur-14251, 21ur-14295, 21ur-14312, 21ur-14318, 21ur-14492, 21ur-14513, 21ur-14557, 21ur-14678, 21ur-14693, 21ur-14724,
21ur-14806, 21ur-14855, 21ur-14870, 21ur-14961, 21ur-15008, 21ur-15024, 21ur-15028, 21ur-15062, 21ur-15103, 21ur-15186, 21ur-15210, 21ur-15302, 21ur-15384, 21ur-15409, 21ur-15522, 21ur-15670, 21ur-15674, 21ur-1645, 21ur-1655, 21ur-168, 21ur-1681, 21ur-1784, 21ur-1867, 21ur-1880, 21ur-1908,
21ur-1984, 21ur-2031, 21ur-206, 21ur-2132, 21ur-2138, 21ur-220, 21ur-2239, 21ur-2296, 21ur-2298, 21ur-2361, 21ur-2462, 21ur-2469, 21ur-2480, 21ur-2722, 21ur-2740, 21ur-2771, 21ur-2893, 21ur-3045, 21ur-3210, 21ur-3250, 21ur-3388, 21ur-3479, 21ur-3510, 21ur-356, 21ur-3590,
21ur-3785, 21ur-3824, 21ur-3838, 21ur-3962, 21ur-3995, 21ur-409, 21ur-4109, 21ur-4225, 21ur-4340, 21ur-4564, 21ur-4612, 21ur-4621, 21ur-4752, 21ur-4887, 21ur-4971, 21ur-4977, 21ur-4995, 21ur-5229, 21ur-5251, 21ur-5252, 21ur-5389, 21ur-5425, 21ur-5470, 21ur-5535, 21ur-5550,
21ur-5629, 21ur-5716, 21ur-5791, 21ur-5873, 21ur-5888, 21ur-5998, 21ur-6072, 21ur-6245, 21ur-6253, 21ur-6356, 21ur-6515, 21ur-6544, 21ur-6602, 21ur-6650, 21ur-6692, 21ur-6715, 21ur-6736, 21ur-6860, 21ur-7199, 21ur-7280, 21ur-7288, 21ur-7304, 21ur-7318, 21ur-7586, 21ur-7600,
21ur-7683, 21ur-7810, 21ur-7899, 21ur-7910, 21ur-81, 21ur-8108, 21ur-8185, 21ur-8200, 21ur-8209, 21ur-8258, 21ur-8271, 21ur-8297, 21ur-8401, 21ur-8450, 21ur-8477, 21ur-8481, 21ur-8482, 21ur-8564, 21ur-8587, 21ur-8602, 21ur-865, 21ur-8714, 21ur-8796, 21ur-8832, 21ur-8837,
21ur-8859, 21ur-8870, 21ur-8889, 21ur-8899, 21ur-8973, 21ur-9015, 21ur-9114, 21ur-9242, 21ur-9245, 21ur-9277, 21ur-9319, 21ur-944, 21ur-9472, 21ur-9498, 21ur-9606, 21ur-9628, 21ur-9650, 21ur-9826, 21ur-9930, 21ur-9934, aagr-2, aakg-5, aars-1, aars-2, aat-3,
aat-7, abcf-2, abcf-3, abhd-3.2, abhd-5.2, acdh-9, acer-1, acin-1, acl-1, acl-2, acl-6, aco-2, acox-1.1, acox-1.5, acs-14, acs-19, acs-2, acs-7, act-1, act-2, act-5, acy-3, adah-1, adbp-2, adh-1,
adk-1, adm-2, adr-1, aex-4, agt-2, AH9.7, aha-1, ahcy-1, ahsa-1, ain-1, aip-1, aipl-1, aka-1, akap-17A, akir-1, akt-2, alg-1, alg-2, alg-5, algn-14, algn-5, alh-1, alh-9, allo-1, alx-1,
aly-2, amt-4, anr-20, anr-43, ant-1.1, apb-1, aprt-1, aps-1, aqp-1, aqp-9, arf-1, ari-2, arp-11, arrd-19, arrd-20, arrd-21, asah-2, asb-2, asg-2, ash-2, asna-2, asp-12, asp-6, asp-9, atad-3,
atf-6, atfs-1, atg-18, atg-9, athp-1, atm-1, atp-1, atp-2, atp-3, atp-5, attf-2, attf-3, atx-2, B0041.8, B0041.9, B0205.9, B0212.t1, B0244.10, B0272.3, B0280.21, B0280.22, B0303.4, B0303.7, B0334.12, B0334.17,
B0348.1, B0348.10, B0350.73, B0350.t1, B0361.11, B0361.13, B0393.10, B0393.12, B0412.6, B0412.7, B0414.10, B0432.10, B0462.1, B0491.6, B0507.13, B0507.3, B0511.12, B0511.17, B0523.6, B0546.4, baf-1, bag-1, bath-25, bath-36, bath-42,
bbln-1, bcmo-2, bet-2, bir-2, bli-6, bmy-1, bop-1, bra-1, brc-1, btbd-10, btf-1, C01A2.10, C01A2.4, C01G10.7, C02B8.6, C02D4.15, C02D4.16, C02D4.5, C02F4.10, C02F4.9, C02F5.15, C03A7.13, C03B1.13, C03B1.16, C04A11.2,
C04A11.t1, C04A2.11, C04A2.16, C04A2.t1, C04C11.8, C04E7.t1, C05B10.19, C05C10.3, C05D2.13, C05D2.16, C05D2.17, C05G5.7, C05G5.8, C06A1.9, C06A5.3, C06B3.6, C06B3.7, C06B8.7, C06G1.t1, C06G4.t1, C07A12.19, C07A9.9, C07E3.15, C07H6.2, C07H6.9,
C08B11.13, C08D8.3, C08D8.6, C08E8.12, C08E8.4, C08F11.13, C08F8.13, C08F8.9, C09B7.2, C09E7.7, C09G1.2, C09G9.1, C09H10.11, C09H10.13, C10F3.15, C12C8.5, C12C8.t3, C12C8.t5, C13G3.6, C13G3.8, C13G3.9, C14A11.9, C14B1.3, C14B9.10, C14B9.t2,
C14F11.14, C14F11.26, C14F11.29, C14F11.31, C14F11.t1, C14F5.11, C15C6.3, C15H11.11, C15H7.6, C16A3.14, C16B8.3, C16B8.t1, C16B8.t2, C16B8.t3, C16C10.4, C16C2.7, C16D9.10, C16D9.11, C16D9.13, C17C3.22, C17C3.23, C17F4.7, C17G1.9, C17G10.14, C17H12.2,
C17H12.32, C17H12.35, C18A11.13, C18A11.t1, C18A11.t2, C18A3.12, C18A3.14, C18B12.4, C18B12.9, C18B2.4, C18C4.17, C18D11.3, C18E9.5, C18F10.7, C23G10.7, C24G6.10, C24G6.12, C24H11.13, C24H11.2, C24H11.t1, C24H12.4, C25A1.15, C25A1.16, C25F6.11, C25F6.12,
C25F6.15, C25F6.26, C25F9.11, C25F9.16, C26B2.12, C26B2.7, C26C6.12, C26D10.4, C26F1.13, C26F1.14, C26F1.3, C27A12.4, C27C12.1, C27C12.4, C27D6.14, C27F2.9, C27H5.9, C27H6.5, C28A5.7, C28G1.2, C28G1.9, C28G1.t1, C29E4.12, C29F3.7, C29F7.2,
C29F7.t2, C29F7.t3, C30C11.14, C30F12.2, C30G12.9, C31H5.6, C32D5.11, C33A11.2, C33A12.3, C33A12.4, C33D3.6, C33G3.12, C33G3.t2, C34B4.2, C34B7.1, C34C12.2, C34C12.8, C34D10.1, C34D10.4, C34E10.10, C34G6.13, C35B8.6, C36A4.12, C36B1.16, C36E8.11,
C37A2.8, C37A2.t1, C37C3.16, C37C3.2, C37C3.9, C38C6.9, C38C6.t1, C40H5.13, C40H5.t1, C41C4.11, C41C4.9, C41D11.3, C42D4.13, C42D4.17, C42D8.1, C42D8.14, C42D8.t1, C43G2.30, C43G2.t1, C44C10.11, C45G9.11, C45G9.2, C47E8.4, C47G2.4, C47G2.6,
C48B4.3, C48C5.t1, C48C5.t3, C49A9.10, C49C3.10, C49C3.21, C49C3.9, C49F5.12, C49F5.9, C49F8.10, C50B6.3, C50B8.4, C50H2.13, C51E3.10, C51E3.12, C51F7.3, C51F7.4, C52B11.5, C52B9.16, C52B9.4, C52E2.2, C52E4.14, C52E4.8, C53B4.3, C53B7.8,
C53C7.t1, C53C7.t2, C54C6.9, C54D2.14, C54E4.10, C54G7.16, C55A6.1, C55A6.10, C56A3.4, C56A3.5, C56C10.15, cap-1, cap-2, cash-1, catp-7, cav-2, cbl-1, cbp-1, ccar-1, ccnk-1, cct-1, cct-6, cct-7, cct-8, ccz-1,
CD4.14, CD4.17, CD4.18, CD4.19, cdap-2, cdc-48.1, cdc-6, cdk-11.2, cdk-5, cdk-7, cdk-9, cdl-1, cebp-1, cebp-2, cec-1, cec-5, ced-5, ced-9, ceh-38, ceh-99, cel-1, cept-2, cert-1, cest-10, cest-25,
cfim-1, cgh-1, cgt-3, chaf-2, chat-1, chd-1, chd-7, chil-23, chin-1, chmp-7, chst-1, cids-2, citk-1, citk-2, ckb-4, ckc-1, cku-80, clc-1, clc-13, clc-14, clec-126, clec-140, clec-150, clec-168, clec-170,
clec-23, clec-241, clec-265, clec-41, clec-44, clec-5, clec-51, clec-72, clec-75, clec-78, clec-8, clec-82, clh-5, clic-1, clp-4, clpp-1, cls-2, clsp-1, clu-1, cmtr-1, cmtr-2, cnb-1, cnk-1, cnnm-2, cnt-1,
coel-1, cogc-2, col-117, col-147, col-185, col-2, col-3, col-38, col-63, col-72, col-93, copz-1, cox-4, cox-5A, cox-5B, cox-6A, cox-6B, cpf-1, cpf-2, cpi-1, cpl-1, cpn-3, cpr-3, cpr-4, cpr-9,
cpsf-1, cpt-2, cpz-1, crh-1, crh-2, crml-1, crt-1, csb-1, ctf-4, ctg-2, cts-1, cul-3, cul-4, cup-14, cyb-1, cyc-1, cyc-2.1, cyk-4, cyn-1, cyn-10, cyn-3, cyn-4, cyn-7, cyp-13A2, cyp-13A5,
cyp-25A2, cyp-33C5, cyp-33C6, cyp-33C7, cyp-33C8, cyp-37B1, cytb-5.1, czw-1, D1005.10, D1005.4, D1007.20, D1007.22, D1046.11, D1046.6, D1046.t1, D1053.2, D1054.18, D1054.5, D2013.11, D2021.5, D2021.6, D2024.14, D2024.15, D2024.4, D2030.2,
dad-1, daf-10, daf-15, daf-22, daf-3, dagl-2, dap-1, dbt-1, dcn-1, dct-16, ddp-1, ddx-15, ddx-17, del-5, dgat-2, dhc-3, dhhc-1, dhhc-10, dhhc-9, dhs-13, dhs-21, dhs-25, dhs-8, did-2, din-1,
disl-2, DL2.1, DL2.2, dlc-1, dld-1, dlg-1, dlk-1, dnbp-1, dnc-1, dnj-11, dnj-12, dnj-13, dnj-14, dnj-16, dnj-19, dnj-20, dnj-22, dnj-28, dnj-9, dnsn-1, dod-23, dot-1.1, dpf-3, dpm-3, dpsm-1,
dpy-22, dpy-23, dpyd-1, drap-1, drd-1, drr-2, dvc-1, dyf-3, dyn-1, E01A2.9, E01B7.2, E01G4.3, E01G4.7, E01H11.t1, E02D9.1, E02H1.1, E03H4.8, E03H4.9, ears-2, eas-1, eat-16, ech-1.2, ech-2, ecps-1, edc-4,
eef-1A.1, eef-1A.2, eef-1B.1, eef-1B.2, eef-1G, eef-2, eel-1, eelo-2, efl-1, EGAP1.1, EGAP9.4, egg-5, egl-13, egl-21, egl-30, egl-4, egl-44, ego-2, eif-2Bbeta, eif-3.B, eif-3.C, eif-3.E, eif-3.H, eif-3.J, ekl-4,
elo-1, elo-9, elof-1, elt-2, emb-1, emb-4, emb-5, emr-1, enee-1, enpl-1, enu-3.1, eor-2, epc-1, epg-6, epg-7, epg-8, epn-1, erfa-3, ergi-3, etfb-1, etr-1, ets-4, ets-6, evl-14, exos-8,
F01D4.5, F01D5.12, F01D5.14, F01G4.6, F02C12.1, F02C12.3, F02D10.11, F02D10.12, F02D10.14, F02D10.t2, F02E9.5, F02H6.72, F02H6.t1, F07A11.15, F07H5.5, F08F3.8, F08G12.3, F08G2.10, F08G2.13, F08G2.4, F08G2.5, F09A5.11, F09B9.7, F09B9.8, F09B9.t1,
F09C12.2, F09C8.1, F09C8.2, F09E10.10, F09E10.14, F09E5.11, F09E5.18, F09E5.22, F09E5.3, F09E5.9, F09F7.6, F09G2.14, F09G2.2, F10D2.8, F10D7.5, F10E9.11, F10E9.13, F10E9.4, F10E9.5, F10E9.7, F11A1.t2, F11A10.9, F12F6.11, F12F6.13, F12F6.14,
F12F6.17, F13A7.11, F13A7.12, F13A7.14, F13B12.3, F13C5.2, F13D11.13, F13D11.9, F13G3.10, F13H10.6, F13H8.1, F13H8.2, F14B4.t1, F14B8.6, F14B8.t1, F14F7.6, F14F7.t1, F15G9.8, F15G9.t1, F15G9.t2, F16A11.13, F16B12.6, F16B4.4, F16G10.6, F17C11.15,
F17C11.4, F17E5.2, F17H10.1, F17H10.8, F17H10.t1, F18E3.13, F18G5.6, F18H3.4, F18H3.7, F19B2.5, F19C6.11, F19C6.2, F20D1.3, F20D12.10, F20D12.12, F20H11.4, F21C10.10, F21D5.3, F21D5.7, F21F3.6, F21F8.6, F21G4.1, F22B3.16, F22D3.4, F22D3.7,
F22E12.10, F22E12.9, F22G12.t1, F23H11.4, F25B4.4, F25D1.11, F25G6.9, F25H2.15, F25H9.7, F26E4.14, F26E4.16, F26F12.11, F26F12.15, F26F12.3, F26F2.7, F26F4.14, F27C1.16, F27C1.17, F27C1.2, F27D4.4, F27D4.7, F27E5.9, F28A12.7, F28A12.9, F28C10.3,
F28C6.11, F28D1.13, F28H6.7, F28H6.9, F28H6.t1, F28H7.3, F29A7.3, F29A7.4, F29A7.6, F29B9.11, F29C4.12, F29C4.t1, F29D10.6, F29D10.7, F29G9.10, F30A10.9, F30H5.4, F31D4.2, F31F7.1, F31F7.5, F31F7.6, F32A11.1, F32A5.8, F32A6.12, F32A6.t1,
F32D8.13, F32E10.10, F33A8.11, F33C8.7, F33C8.9, F33G12.t1, F33H12.7, F35A5.8, F35E12.9, F35F10.1, F35F11.4, F35G2.16, F35G2.3, F36A2.7, F36A2.9, F36D4.5, F36H1.13, F37C4.5, F37F2.2, F37F2.4, F38A1.8, F38A5.2, F38E11.10, F38E11.9, F38E9.8,
F38G1.t2, F38H4.15, F39B2.14, F39B2.3, F39D8.3, F40B5.2, F40F11.3, F40F11.5, F40F4.7, F40F9.14, F40F9.15, F41A4.3, F41A4.t1, F41D9.15, F41D9.t1, F41D9.t2, F41D9.t3, F41E6.15, F41E6.5, F42A10.11, F42A10.12, F42A10.5, F42A10.7, F42A10.t1, F42A10.t2,
F42C5.14, F42C5.16, F42D1.5, F42D1.7, F42D1.t1, F42G8.16, F43A11.8, F43C11.7, F44B9.11, F44E2.8, F44E2.9, F44E5.14, F44E5.4, F44E5.5, F44E7.13, F44E7.17, F44E7.4, F44E7.5, F44E7.9, F44E8.43, F44E8.44, F45B8.9, F46A8.1, F46B6.15, F46F2.12,
F46H5.2, F46H5.3, F46H6.12, F46H6.7, F47B10.12, F47D12.9, F47F6.13, F47F6.15, F47G4.9, F47G6.t1, F48A11.4, F48C11.6, F48C5.7, F48C5.8, F48E8.8, F48G7.4, F49C12.7, F49D11.13, F49D11.t1, F49D11.t2, F49H12.11, F49H6.16, F49H6.5, F49H6.8, F52B10.11,
F52B10.14, F52B10.6, F52C12.2, F52D10.12, F52D10.7, F52E1.14, F52H2.14, F52H2.t1, F53A2.9, F53B2.8, F53C11.4, F53C11.5, F53C3.1, F53C3.6, F53F10.7, F53F8.5, F53G12.12, F53G12.16, F53H4.4, F54B11.5, F54C4.4, F54C9.12, F54C9.14, F54C9.16, F54C9.17,
F54C9.3, F54D5.22, F54D5.9, F54D8.7, F54E4.11, F54E4.14, F54E4.17, F54E7.10, F54E7.11, F54F2.13, F54H12.9, F55A11.1, F55A11.10, F55A11.11, F55A11.13, F55C10.8, F55C12.10, F55F10.1, F55F8.3, F55G7.1, F55G7.6, F55G7.t2, F55H12.7, F56A12.8, F56A8.10,
F56A8.3, F56C11.3, F56C3.t1, F56C9.10, F56D5.4, F56F3.10, F56F3.11, F56G4.6, F56H11.11, F56H9.2, F57A10.2, F57B10.17, F57F5.7, F57F5.t1, F57G12.1, F57G12.6, F57G8.13, F57G8.t3, F58A3.6, F58A6.1, F58A6.12, F58B3.6, F58E6.17, F58G1.11, F58H1.6,
F59A6.11, F59A7.8, F59B1.8, F59C12.10, F59C12.11, F59C12.9, F59C12.t3, F59C6.15, F59C6.18, F59C6.19, F59F5.9, faah-2, fah-1, fahd-1, famh-136, farl-11, fat-3, fat-4, fau-1, fbxa-146, fbxa-158, fbxa-162, fbxa-24, fbxa-3, fbxa-33,
fbxa-35, fbxa-49, fbxa-50, fbxa-59, fbxa-60, fbxa-63, fbxa-90, fbxb-58, fbxb-72, fbxb-85, fbxc-19, fbxc-28, fbxc-29, fbxl-2, fce-2, fdx-2, fib-1, fil-2, fipr-17, fkb-1, fkb-2, fkb-6, fkb-7, fkh-7, fmo-2,
frg-1, frm-10, frm-2, frm-4, ftt-2, fust-1, fut-2, gbh-2, gclm-1, gcn-1, gcy-28, gcy-33, gda-1, gex-3, gfi-3, gid-8, gldi-2, gldi-4, gldi-8, gldr-2, glel-1, glit-1, gln-1, glo-4, glr-6,
gmeb-1, gmps-1, gob-1, gpap-1, grk-1, grp-1, gsa-1, gsox-1, gsp-2, gst-22, gst-27, gst-42, gst-44, gsy-1, gtbp-1, gtnt-28, gtsf-1, H01M10.1, H05C05.1, H06A10.3, H06A10.t1, H06I04.11, H06I04.13, H06I04.8, H06I04.9,
H09I01.2, H10E21.1, H14E04.2, H35B03.2, H41C03.3, hacd-1, hacl-1, haf-3, haf-7, haf-9, har-1, hat-1, hcp-6, hel-1, hex-3, hgo-1, hil-3, hinf-1, his-24, his-26, his-3, his-31, his-32, his-37, his-4,
his-59, his-60, his-61, his-62, his-67, his-68, hlh-11, hlh-30, hmg-1.2, hmg-20, hmg-6, hmgs-1, hmit-1.1, hmit-1.3, hpo-15, hpo-29, hpo-34, hpo-9, hpr-17, hpr-9, hrg-1, hrg-11.2, hrpa-1, hrpf-2, hrpk-1,
hrpu-1, hrpu-2, hsp-1, hsp-110, hsp-3, hsp-60, hsp-90, hsr-9, hst-2, hst-6, htz-1, hxk-2, hxk-3, hyls-1, icd-1, icd-2, idhb-1, ifbp-1, ifc-1, ifd-1, ife-2, ifet-1, iff-2, ifg-1, ify-1,
ikke-1, ile-2, ima-1, ima-2, imb-1, imb-3, immt-1, imp-2, imp-3, ins-35, ins-39, intk-1, ints-4, ints-5, ints-9, inx-15, inx-16, ipla-1, ipla-2, ipla-6, ipla-7, irg-4, islo-1, isp-1, isw-1,
isy-1, ivns-1, jhdm-1, jmjd-1.2, jmjd-4, jtr-1, K01A12.9, K01A12.t2, K01A12.t4, K01A12.t5, K01G5.10, K02A11.7, K02A4.4, K02A4.9, K02A4.t1, K02A6.3, K02B9.6, K02B9.9, K02C4.2, K02C4.8, K02D10.4, K02D10.8, K02D7.8, K02D7.t1, K02E7.6,
K02F2.11, K02F3.2, K03B8.18, K03B8.t1, K03C7.14, K03H1.19, K03H9.8, K04D7.17, K04F10.1, K04F10.7, K04G7.1, K05C4.7, K05F6.10, K06A4.13, K06A4.t1, K06H7.7, K07A1.19, K07A1.t1, K07A9.5, K07B1.7, K07C10.2, K07C10.6, K07C5.11, K07D4.2, K07E3.4,
K08B12.6, K08B5.t1, K08D10.14, K08D12.3, K08D8.8, K08E7.11, K08E7.t1, K08F11.6, K08F11.7, K08F4.14, K08F4.3, K08H2.10, K09A11.t1, K09D9.1, K09E2.3, K09F5.9, K09F6.10, K09F6.13, K10B3.5, K10C3.10, K10C3.9, K10D2.5, K10H10.11, K11C4.6, K11D2.4,
K11D9.10, K11H12.12, K11H12.13, K11H12.8, K12H4.5, kbp-4, kel-3, kgb-1, kin-1, kin-14, kle-2, klp-13, klp-18, knl-2, knl-3, kola-4, larp-1, larp-5, lbp-3, ldp-1, lec-1, lec-10, lec-11, lec-4, lec-6,
lec-7, lem-4, let-607, let-630, let-7, let-858, lev-9, lgg-1, lgg-2, lgl-1, lgmn-1, lhgd-1, lias-1, lido-7, lig-4, lin-14, lin-15B, lin-23, lin-28, lin-35, lin-36, lin-38, lin-40, lin-46, lin-49,
lin-53, lin-54, lin-59, lin-66, lin-7, lin-9, linc-103, linc-108, linc-118, linc-123, linc-125, linc-131, linc-135, linc-143, linc-27, linc-34, linc-50, linc-54, linc-60, linc-69, linc-78, linc-81, linc-84, linc-91, linc-92,
lis-1, lit-1, LLC1.120, lmtr-3, lntl-1, lpd-2, lpd-7, lron-10, lrpr-1, lsm-5, lsm-7, lst-5, lst-6, lsy-2, ltah-1.2, lys-4, lys-7, lys-8, M01G12.8, M01G12.9, M01H9.4, M01H9.9, M02B7.2, M02F4.1, M02F4.t1,
M02F4.t2, M03C11.3, M04B2.11, M04B2.12, M04F3.4, M05B5.7, M05B5.9, M106.6, M110.3, M163.12, M163.13, M163.15, M163.19, M176.4, M28.13, M28.8, M70.5, M88.10, maa-1, madf-10, madf-11, madf-2, madf-9, mafr-1, mak-2,
malt-1, manf-1, mans-1, mans-3, maph-1.1, marb-1, mars-1, math-20, math-33, mbf-1, mbk-1, mboa-3, mcm-10, mcm-3AP, mcm-4, mcrs-1, mcu-1, mdf-2, mdh-2, mdl-1, mdt-1.2, mdt-18, mdt-19, mdt-22, mdt-6,
mdt-9, meic-1, mekk-3, memb-1, mep-1, mes-2, mes-6, met-1, metl-1, mev-1, mex-1, mfsd-13.1, mfsd-8.1, mfsd-8.3, mgrn-1, micu-1, micu-3, mif-3, mif-4, mig-38, mig-5, mir-2214, mir-228, mir-241, mir-253,
mir-353, mir-354, mir-392, mir-47, mir-4929, mir-53, mir-54, mir-55, mir-5549, mir-5551, mir-5595, mir-56, mir-60, mir-75, mir-77, mir-80, mir-8186.2, misc-1, miz-1, mlk-1, mnk-1, mob-2, mog-1, mog-4, mom-1,
mpc-1, mppb-1, mrck-1, mrg-1, mrp-2, mrp-3, mrp-5, mrpl-12, mrpl-15, mrpl-17, mrpl-23, mrpl-28, mrpl-37, mrpl-40, mrpl-45, mrpl-49, mrpl-55, mrps-16, mrps-17, mrps-21, mrps-31, mrps-7, mrt-2, msra-1, mstr-1,
mtcu-2, mtg-1, mtm-3, mtx-1, mut-15, myrf-1, mys-1, nas-29, nasp-2, natc-1, nbet-1, ncs-2, ndab-2, ndc-80, ndk-1, ndua-8, ndub-8, nduc-2, nduf-11, nduf-2.2, ndus-8, nduv-3, ndx-6, nefr-1, nep-26,
nex-1, nfm-1, ngat-1, nhl-2, nhl-3, nhr-104, nhr-105, nhr-112, nhr-119, nhr-121, nhr-131, nhr-142, nhr-143, nhr-151, nhr-178, nhr-193, nhr-203, nhr-206, nhr-207, nhr-237, nhr-247, nhr-255, nhr-256, nhr-291, nhr-31,
nhr-32, nhr-34, nhr-35, nhr-47, nhr-48, nhr-49, nhr-50, nhr-55, nhr-56, nhr-57, nhr-58, nhr-66, nhr-68, nhr-69, nhr-8, nhr-80, nhr-85, nhr-88, nhr-97, nhr-99, nhx-2, nhx-5, nifk-1, nipa-1, nipi-3,
nlt-1, nmat-2, nog-1, nol-10, nol-56, nol-58, nola-3, nos-3, nosr-1, npp-12, npp-13, npp-14, npp-18, npp-19, npp-20, npp-22, npp-3, npp-6, npp-8, nra-2, nrde-2, nrde-4, nse-4, nsf-1, nspc-17,
nsph-1.2, nstp-6, ntl-11, ntl-2.1, nuaf-1, nucb-1, num-1, nuo-1, nurf-1, nxf-1, oac-14, oac-49, oac-50, oatr-1, oaz-1, ogt-1, orc-5, osta-3, otpl-3, otub-2, paa-1, pab-1, pab-2, pabp-2, pafo-1,
pals-2, pals-24, paqr-1, par-2, pas-4, pash-1, pbrm-1, pbs-1, pcaf-1, pck-2, pcn-1, pcp-1, pcp-3, pde-12, pde-6, pdhb-1, pdhk-2, pdi-2, pdi-3, pdi-6, pdr-1, pdtf-1, penr-1, perm-3, pfd-1,
pfd-3, pfd-6, pgph-3, phb-2, phip-1, phm-2, pho-14, pho-9, picd-1, pifk-1A, pifk-1B, pig-1, pigm-1, pinn-1, pir-2, pitr-1, pkc-2, pkc-3, pkhm-2, plp-2, plrg-1, pmk-3, pms-2, pmt-1, pnk-1,
pnpt-1, pola-1, polh-1, popl-1, ppcd-1, ppfr-1, pph-4.1, ppk-3, ppm-1.A, ppm-1.G, ppm-2, pptr-2, pqbp-1.2, pqn-27, pqn-42, pqn-51, pqn-59, pqn-70, pqn-71, pqn-87, praf-3, prel-3, prk-2, prp-19, prp-40,
prp-8, prx-6, psf-1, ptp-4A2, ptpn-22, ptrn-1, pud-3, puf-9, pus-1, R01B10.7, R01E6.19, R01H5.2, R01H5.t1, R02D5.21, R02D5.22, R02D5.23, R02E12.9, R02F2.1, R03E9.8, R03G8.4, R04A9.t1, R04B5.5, R04D3.t2, R04D3.t3, R04E5.13,
R04E5.14, R04E5.9, R04E5.t2, R04E5.t3, R04F11.2, R04F11.5, R05F9.14, R05G6.5, R06C1.10, R06C1.4, R06C1.8, R07C12.1, R07C12.2, R07E3.4, R07E4.1, R07E4.3, R07E4.5, R07E5.16, R07E5.7, R106.6, R106.8, R107.5, R10E11.10, R10E11.5, R10E4.1,
R10E8.4, R11.t1, R11.t2, R11.t3, R11E3.1, R11H6.5, R12C12.13, R12C12.6, R12C12.8, R12E2.13, R12G8.3, R13A5.16, R13A5.7, R13H4.6, R144.16, R151.11, R151.12, R160.11, R166.10, R186.3, R186.8, R31.7, R53.11, R53.4, R53.9,
R74.11, rab-11.1, rab-18, rab-5, rab-7, rack-1, rad-54.L, rad-54.L2, rae-1, ran-4, ran-5, rbc-1, rbc-2, rbd-1, rbg-1, rbg-2, rbg-3, rbm-25, rbm-39, rbm-7, rbr-2, rcat-1, rde-2, rde-8, reps-1,
rfc-4, rfip-1, rft-2, rga-1, rga-8, rheb-1, rib-2, ric-3, rmd-2, rme-1, rme-4, rml-1, rnf-121, rnf-145, rnt-1, rocf-1, rom-4, romo-1, rpa-2, rpb-11, rpb-12, rpb-3, rpb-7, rpl-10a, rpl-11.2,
rpl-12, rpl-13, rpl-14, rpl-15, rpl-18, rpl-18A, rpl-21, rpl-22, rpl-23, rpl-23A.2, rpl-24, rpl-26, rpl-28, rpl-29, rpl-3, rpl-30, rpl-31, rpl-32, rpl-35, rpl-35A, rpl-36, rpl-36A, rpl-37.1, rpl-37A, rpl-38,
rpl-39, rpl-4, rpl-41.2, rpl-5, rpl-6, rpl-7, rpl-7A, rpl-9, rpn-11, rpn-2, rpn-3, rpn-5, rpn-9, rpr-1, rps-10, rps-12, rps-14, rps-15, rps-15A, rps-17, rps-18, rps-19, rps-20, rps-21, rps-23,
rps-24, rps-26, rps-27, rps-27A, rps-28, rps-29, rps-3, rps-3A, rps-4, rps-5, rps-6, rpsa-1, rpt-2, rsa-2, rsl-24D1, rsp-1, rsp-2, rsp-3, rsp-5, rsp-6, rsp-7, rsp-8, rsr-1, rsu-1, rtcb-1,
rte-1, ruvb-1, ruvb-2, sac-2, saeg-1, san-1, sap-140, sar-1, sas-4, sax-1, sax-2, scav-1, scav-6, scc-1, scc-2, scl-2, sco-1, scpl-3, scpr-1, scyl-1, sdc-2, sdha-1, sec-15, sec-16A.2, sec-24.1,
sec-3, sec-61.A, sec-61.B, sec-61.G, seip-1, sek-3, sel-9, selt-1.1, semo-1, sep-1, serp-1.1, set-16, set-2, set-21, set-26, set-4, sftb-1, sfxn-1.5, sgca-1, sgt-1, shpk-1, simr-1, sip-1, sir-2.1, sir-2.2,
ska-1, ska-3, skr-11, slc-25A42, slc-36.4, sld-2, slmp-1, slr-2, slrp-1, sls-2.1, sls-2.16, sls-2.18, sls-2.2, sls-2.3, sls-2.4, sls-2.5, sls-2.6, sls-2.7, sls-2.8, sly-1, sma-10, sma-2, sma-9, smc-5, smd-1,
smg-8, smgl-1, smgl-2, smr-1, smrd-1, sms-2, smu-1, smy-2, sna-3, snap-1, snb-1, snf-6, snr-1, snr-2, snr-3, snr-4, snrp-3, snrp-40.1, snt-2, snu-13, snu-66, snx-1, snx-13, snx-3, sop-2,
sop-3, sor-3, spas-1, spat-2, spat-3, spc-1, spcs-2, spd-1, spd-5, spe-39, spe-46, spe-48, spgt-1, spig-18, spin-4, spk-1, spn-4, spot-1, spp-14, spp-5, spp-8, spr-1, sptf-2, sqd-1, sqv-3,
sre-23, sre-48, srg-13, srg-19, srg-20, srh-16, srh-166, srh-2, srh-269, srh-308, sri-38, sri-39, sri-5, srj-49, srlf-7, srpa-68, srpr-1.1, srpr-2.2, srr-10, srr-2, srr-4, srv-1, srw-70, srw-86, srx-89,
srz-56, srz-62, ssup-72, sta-1, sta-2, stc-1, sti-1, str-39, suca-1, sucl-1, suco-1, sup-35, sup-5, sup-6, sup-7, supr-1, swp-1, swsn-1, swsn-3, swsn-6, swsn-7, swt-4, syd-2, syf-2, syf-3,
sym-4, symk-1, sys-1, syx-5, szy-20, T01B4.7, T01B4.t1, T01C8.9, T01H3.8, T02E1.9, T03E6.13, T03E6.t1, T03F7.14, T03F7.5, T03F7.8, T03G6.t1, T04A8.17, T04A8.8, T04C10.7, T04C10.8, T04C12.16, T04C12.18, T04C12.23, T04C12.24, T04C12.28,
T04C12.8, T04D3.t4, T04F8.2, T04G9.6, T05A12.3, T05A12.4, T05A12.7, T05C3.6, T05H4.16, T06C12.16, T06D8.11, T06D8.17, T06D8.9, T06E4.17, T06E8.4, T06E8.6, T06G6.13, T06G6.15, T06H11.17, T06H11.18, T06H11.t2, T07A9.12, T07A9.15, T07D3.12, T07E3.4,
T07F10.3, T07H6.t2, T08B2.13, T08B2.t1, T08G5.1, T09F3.4, T09F3.6, T10B10.t1, T10B10.t2, T10B5.13, T10B5.3, T10B5.4, T10B9.11, T10B9.12, T10C6.15, T10E9.2, T10E9.8, T12B5.9, T12D8.5, T12E12.44, T13C5.6, T13H2.9, T14F9.13, T14F9.t1, T16G1.18,
T16G1.9, T16G12.1, T19A6.1, T19B4.8, T19B4.9, T19C3.11, T19C9.8, T19E7.26, T19H5.4, T20B12.12, T20D4.13, T20F10.2, T20F7.1, T21B4.18, T21B4.19, T21B4.20, T21B4.t1, T21D12.7, T22A3.11, T22A3.t1, T22C1.1, T22C1.12, T23E1.7, T23F1.8, T23F1.9,
T23F1.t2, T23F11.10, T23F11.11, T23F6.3, T23G11.11, T23G11.12, T23H2.3, T24A11.7, T24A11.8, T24B8.12, T24B8.22, T24B8.7, T24E12.13, T24G10.2, T24H10.1, T25B2.2, T25C12.7, T25C12.8, T25E4.3, T25E4.t1, T26A5.10, T26A8.6, T26C11.t1, T26E3.4, T26G10.1,
T26H5.10, T26H5.11, T26H5.9, T27A1.1, T27A3.12, T27A3.9, T27A8.8, T27E4.13, T27E9.2, T27F7.8, T28B11.1, T28B11.12, T28B11.13, T28B11.14, T28B11.17, T28B11.18, T28B4.14, T28B4.t1, T28B8.1, T28C6.8, T28F4.1, T28F4.4, T28H10.2, taap-1, taf-12,
taf-4, taf-6.2, tag-124, tag-280, tag-281, tag-322, tag-325, tag-340, tag-342, tag-65, tag-77, tank-1, tasp-1, tatn-1, tax-6, tba-2, tbb-1, tbb-2, tbc-11, tbc-14, tbc-6, teg-1, tent-5, thoc-5, thoc-7,
thum-1, tiar-2, tif-1A, tim-1, timm-23, tin-9.1, tipn-1, tir-1, tmbi-4, tmed-10, tmem-107, tofu-1, tom-1, tomm-20, top-2, tos-1, trap-1, trap-2, trap-3, tre-1, trm-2A, trpl-5, try-3, try-5, tsp-2,
tsp-21, tsr-2, ttc-7, ttr-41, ttr-44, ttr-45, tts-1, ttx-7, tub-2, tufm-1, twf-2, twk-33, twk-5, txbp-3, txdc-9, uba-2, ubc-25, ubc-3, ubc-6, ubc-7, ubq-1, ubq-2, ubql-1, ubxn-1, ubxn-2,
ubxn-3, ucr-1, ucr-2.1, ucr-2.2, uev-1, ufd-2, ufd-3, uggt-1, uggt-2, ugt-18, ugt-20, ugt-26, ugt-4, ugt-44, ugt-49, ugt-53, ugt-64, ugtp-1, unc-108, unc-11, unc-115, unc-116, unc-14, unc-16, unc-23,
unc-33, unc-45, unc-60, unc-76, unc-85, unc-94, uncp-18, uri-1, usp-14, usp-3, usp-39, usp-4, usp-48, usp28, vamp-7, vbh-1, VC5.2, vdac-1, VF15C11L.1, vha-1, vha-12, vha-13, vha-15, vha-16, vha-3,
vha-8, vhp-1, vig-1, vnut-1, vpr-1, vps-2, vps-25, vps-32.1, vps-4, vps-51, vps-60, vps-72, vtip-1, W01C8.13, W01C8.5, W01C9.6, W01D2.3, W01D2.7, W01D2.9, W01G7.4, W01H2.11, W02A2.9, W02C12.4, W02H3.t1, W02H5.11,
W02H5.17, W02H5.2, W03A5.2, W03C9.5, W03C9.9, W03D8.2, W03F8.4, W03G11.t1, W03H9.2, W04B5.3, W04B5.5, W04C9.2, W04C9.4, W04C9.6, W04D2.13, W04D2.14, W04D2.4, W04D2.7, W05B2.8, W06B11.7, W06D4.3, W06H8.12, W06H8.15, W06H8.17, W06H8.5,
W06H8.6, W08E12.7, W08E3.4, W08G11.6, W09B6.4, W09D10.5, W09D6.10, W09D6.t1, W09D6.t2, W09G10.t1, W09G10.t2, W09G10.t3, W09G12.7, wapl-1, WBGene00016041, WBGene00017915, WBGene00019359, WBGene00195249, wbp-4, wdr-23, wdr-46, wdr-62, wee-1.3, wht-3, wht-7,
wip-1, wrm-1, wshc-2, wts-1, wve-1, wwp-1, xbp-1, xbx-9, xdh-1, xnd-1, Y102A11A.9, Y104H12A.t1, Y105C5A.1268, Y105C5A.1272, Y105C5A.13, Y106G6E.7, Y106G6H.16, Y111B2A.12, Y111B2A.32, Y111B2A.33, Y111B2A.34, Y113G7A.13, Y119D3B.12, Y15E3A.13, Y15E3A.8,
Y17D7C.3, Y17G9B.5, Y18D10A.3, Y18D10A.4, Y22D7AL.10, Y23H5B.10, Y23H5B.7, Y24D9A.10, Y24D9A.6, Y24D9A.9, Y25C1A.8, Y2H9A.4, Y32H12A.8, Y34B4A.15, Y34B4A.2, Y34D9A.3, Y37A1B.334, Y37A1B.t1, Y37B11A.3, Y37D8A.4, Y37E11AL.3, Y37E11AM.2, Y37E3.20, Y37E3.29, Y38A10A.10,
Y38A10A.8, Y38C1AA.1, Y38E10A.22, Y38E10A.24, Y38E10A.t1, Y38F2AL.10, Y38F2AL.12, Y38F2AL.8, Y38F2AR.14, Y38F2AR.16, Y38H6C.24, Y39A1A.21, Y39A1A.22, Y39A1A.28, Y39A1A.29, Y39A1A.t1, Y39B6A.37, Y39B6A.43, Y39B6A.5, Y39B6A.70, Y39B6A.t9, Y39E4B.6, Y39G10AR.24, Y39G10AR.26, Y39G8B.1,
Y39G8B.12, Y39G8B.2, Y39G8B.9, Y40C7B.4, Y41D4A.4, Y41D4A.6, Y41D4B.4, Y41E3.1, Y41E3.459, Y43F8B.12, Y43F8B.2, Y43F8B.23, Y43F8C.22, Y44A6C.4, Y45G12B.2, Y46E12BL.2, Y46E12BL.9, Y47D3A.1, Y47G6A.5, Y47H9C.14, Y47H9C.8, Y48A6B.3, Y48A6C.4, Y48B6A.21, Y48G8AL.19,
Y51A2D.13, Y51F10.7, Y51H4A.939, Y53C12B.1, Y53F4B.11, Y53F4B.39, Y53F4B.47, Y53F4B.48, Y53F4B.9, Y53G8AL.3, Y53G8AM.8, Y53G8AR.10, Y54E10BR.2, Y54F10AM.6, Y54F10AM.8, Y54G11A.17, Y54G11A.2, Y54G11A.7, Y54G2A.45, Y54G2A.52, Y54G2A.70, Y54G2A.t3, Y55F3AR.2, Y55F3BR.15, Y55F3BR.17,
Y55F3BR.19, Y55F3BR.9, Y56A3A.33, Y57A10A.14, Y57A10A.38, Y57E12AL.1, Y57E12AL.6, Y57G11C.1146, Y57G11C.3, Y58A7A.11, Y59A8B.12, Y59A8B.24, Y59A8B.37, Y59C2A.2, Y59E1B.5, Y59E1B.t2, Y59E9AL.36, Y62E10A.20, Y62F5A.12, Y65B4BR.10, Y66D12A.24, Y67A10A.14, Y67H2A.2, Y69E1A.15, Y69H2.9,
Y71A12B.30, Y71A12B.31, Y71F9AL.19, Y71F9AL.21, Y71F9AL.9, Y71F9AM.7, Y71G12B.30, Y71G12B.35, Y71G12B.37, Y71G12B.44, Y71H2AM.20, Y71H2AM.3, Y73B6BL.282, Y73B6BL.284, Y73B6BL.29, Y74C9A.6, Y75B12B.11, Y75B12B.12, Y75B12B.16, Y75B8A.23, Y75B8A.28, Y75B8A.31, Y75B8A.41, Y77E11A.7, Y82E9BR.27,
Y82E9BR.3, Y82E9BR.30, Y82E9BR.t1, Y87G2A.1, Y87G2A.18, Y94H6A.3, Y95B8A.6, Y97E10AR.1, yju-2, zak-1, ZC196.4, ZC21.10, ZC328.5, ZC443.3, ZC443.4, ZC443.8, ZC449.10, ZC449.t1, ZC47.8, ZC477.3, ZC506.1, zfp-1, zfp-3, zfr-1, zip-1,
zip-2, zip-3, zip-4, zip-5, zipt-9, ZK1037.6, ZK1067.10, ZK1067.t1, ZK1240.2, ZK1240.6, ZK1290.14, ZK1290.22, ZK1290.5, ZK1321.4, ZK228.3, ZK228.t1, ZK265.10, ZK265.11, ZK285.2, ZK418.5, ZK418.7, ZK470.11, ZK484.10, ZK484.9, ZK546.20,
ZK563.8, ZK563.t1, ZK593.13, ZK593.14, ZK6.8, ZK622.4, ZK622.8, ZK622.t1, ZK637.14, ZK666.11, ZK678.11, ZK678.t1, ZK688.5, ZK697.16, ZK792.10, ZK795.2, ZK795.3, ZK822.t1, ZK829.13, ZK829.7, ZK858.6, ZK892.3, ZK897.10, ZK899.1, ZK899.10,
ZK899.9, ZK899.t1, ZK970.11, ZK994.7, ZK994.t2, znf-782, ztf-3, ztf-7, zwl-1, zyg-11
